Organism: Homo sapiens
Source: Alliance of Genome Resources disease annotations
Evidence codes: IAGP association of genotype and phenotype

Associated genes (1):
- TMEM63C (transmembrane protein 63C): implicated, IAGP

Disease: hereditary spastic paraplegia 87
A hereditary spastic paraplegia characterized by infantile or early childhood onset of lower limb spasticity that has material basis in homozygous or compound heterozygous mutation in the TMEM63C gene on chromosome 14q24.3.
Identifier: DOID:0070456
Synonyms: autosomal recessive spastic paraplegia 87; SPG87
Parent terms: is a autosomal recessive disease; is a hereditary spastic paraplegia
